# FOXF1 (forkhead box F1)

Organism: Homo sapiens
Source: ChEA3 tissue library, muscle
Content: genes co-expressed with the factor in samples of this tissue

Co-expressed genes (300):
FOXF2 FGFR1 SOCS1 MRGPRF PLEKHO2 FNDC11 NUMBL ZFP36L2 NR2F1 ADAM33 CAMK2N1 PGM5P4 TBX4 CLIP3 QSOX1 NKX6-1 TCF21 GRK5 EVA1B ADM SGSH PCOLCE PRSS12 BMP4 RECK
PMP22 TWIST2 JDP2 TIMP2 PRRX2 NPM2 CLDN23 SPON2 F2RL2 LAYN PODN TWSG1 TMEM35A TPST1 RARG COL6A2 NFATC4 FOXQ1 CACNB3 LTBP4 HS1BP3 MXRA8 IGFBP4 MAN2B1 ANKRD53
PLPP3 SSH3 C1S FAM86GP BASP1 OSR2 SCPEP1 LRRN4CL MMP2 PIP5K1C ABCC1 OSBPL5 AC234582.1 LSAMP VAT1 BDKRB2 ROR2 PIANP CDC42EP4 MDGA1 GRIN3B ADAMTS8 CDC42EP5 LRP10 NLGN2
RP11-579D7.8 PERP CTSK RP5-1024G6.9 G6PD ELANE PRRT1 EPAS1 PRDM6 C1R MAPK7 C14orf132 CD81 GPNMB HPS1 PLD2 DENND2A CREB3L1 RAB3IL1 S1PR2 ADGRA2 ADGRD1 RSPO1 HHEX GRN
RDH10 CLIP2 CAPN5 NTN1 CDIPT SCAMP4 VASN TRIP6 NBL1 TNFRSF1A SNX33 ATP8B2 EMILIN1 MROH6 SLC1A5 GRINA CRTAP ITIH5 LITAF FBLN5 GREM1 EPHB6 GDF10 ATP6V0CP3 FAM107B
SMIM43 NHLRC4 SHISA5 GPSM1 MFAP4 RHBDF1 SERPING1 KCND1 PIK3IP1 MAPK3 PCDHGB7 MAPK10 COL6A1 STAT6 MGAT4B EML3 KCNA3 TSPAN4 CD248 GJD3 LLNLR-271C9.1 UNC119B MXD4 NADK SDC4
USP44 GNL1 TBC1D2B METRNL GLMP CRYGN NFE2L2 HR IRX2-DT SLC67A1-AS PCDHGA12 PPP1R12C ABL1 CYGB SLC2A10 MEIS3 CLIC6 TPP1 TMEM240 ETHE1 EHBP1 ARHGEF25 EPS8L2 MUC1 HDAC7
PIK3R2 NCAM2 GPR108 TFE3 MAP3K12 RIPOR3 TMED10P2 C17orf100 TSPAN5 GJC2 KIAA0930 TBX3 CTSA SCARA3 SOD3 IDUA SORBS3 LTBR MICALL2 LRRC75B MGAT1 ASIC2 NPR2 TMEM119 TBX2
TRPV4 PRELP CBLN3 FAM180A RP11-100G15.7 EHD2 RIN3 LY6E EFEMP2 CPA6 SLC45A1 TRBV7-9 TRBV5-8 ANKDD1A SHKBP1 LDOC1 STXBP1 SRC MAN2B2 TKT SHROOM1 HEBP1 STOM TRIOBP CYB5R3
IRAG1 GTF2IP1 SEMA3B CNN2 GUCY1B1 TMEM54 CPZ TMEM198B PPM1M C1RL TEX29 DEPP1 SMPD1 PEPD GPR137B FBLN2 TMEM200B ITPKC ZDHHC8 RARRES1 GTF2IP4 IER5L EXT1 RAB34 TRAF7
CYBC1 PGLS HSD17B14 DAP CORO1B ZYX CES1 MEIS3P1 DIPK1A PCSK2 FEZ1 NAALADL1 RPS6KA2 MOSPD3 ZDHHC1 NAGLU SDF4 LRRC18 CYBRD1 C10orf105 TMEM190 ADH5 TMEM158 NIPAL3 FGF17
KDSR CABLES1 MYO1D HEXB GOLPH3 COLEC12 ANGPTL2 MTMR11 HGSNAT RAB13 MTX1 VSIR MOXD1 CPT1C PTK7 FTH1 NACAD SLC10A3 OAF RP11-18O15.1 PCGF2 CSF1 PXK PLXNB1 SCARF2
